# cornified envelope

Organism: Macaca mulatta
Source: Gene Ontology annotations
Aspect: cellular component
Evidence codes: IBA biological aspect of ancestor; IEA electronic annotation

A type of plasma membrane that has been modified through addition of distinct intracellular and extracellular components, including ceramide, found in cornifying epithelial cells (corneocytes).

Genes annotated directly (9):
- EVPL (envoplakin): located in, IEA | is active in, IEA
- LORICRIN (loricrin cornified envelope precursor protein): is active in, IBA | located in, IEA
- CST6 (cystatin E/M): is active in, IBA | located in, IEA
- A0A5F8A465: is active in, IBA
- PKP1 (plakophilin 1): located in, IEA | is active in, IEA
- ANXA1 (annexin A1): is active in, IEA | located in, IEA
- KRT1 (keratin 1): is active in, IEA | located in, IEA
- RPTN (repetin): is active in, IBA
- CNFN (cornifelin): is active in, IBA | located in, IEA

Genes annotated directly: located in, IEA (17):
KAZN, KRT10, KRT2, DSG3, DSG1, DSC2, DSG4, CSTA, CDSN, DSC1, CYSRT1, IVL, DSP, PI3, DSG2, DSC3, PPL

Genes annotated directly: is active in, IEA (14):
ANXA2, CAPN1, CASP14, HSPB1, JUP, KLK6, KRT16, KRT75, LOC718983, NUCLEOLIN, PKP3, SERPINB12, SERPINB2, SERPINB5

Identifier: GO:0001533
Parent terms: is a plasma membrane
